Organism: Rattus norvegicus
Source: Gene Ontology annotations
Aspect: biological process
Evidence codes: IEA electronic annotation; ISO sequence orthology

Genes annotated directly (3):
- Fgf10 (fibroblast growth factor 10): involved in, IEA; ISO
- Prickle1 (prickle planar cell polarity protein 1): involved in, ISO
- Cmtm6 (CKLF-like MARVEL transmembrane domain containing 6): acts upstream of or within, ISO

GO term: tear secretion
The regulated release of the aqueous layer of the tear film from the lacrimal glands. Tears are the liquid product of a process of lacrimation to clean and lubricate the eyes. Tear fluid contains water, mucin, lipids, lysozyme, lactoferrin, lipocalin, lacritin, immunoglobulins, glucose, urea, sodium, and potassium.
Identifier: GO:0070075
Parent terms: is a body fluid secretion; is a secretion by tissue
